[protein-PII] uridylyltransferase activity
Pseudomonas aeruginosa PAO1, Gene Ontology annotations

Catalysis of the reaction: UTP + (protein-PII) = diphosphate + uridylyl-(protein-PII).

Identifier: GO:0008773
Synonyms: UTP:[protein-PII] uridylyltransferase activity
Parent terms: is a uridylyltransferase activity; is a catalytic activity, acting on a protein
Aspect: molecular function
Evidence codes: IBA biological aspect of ancestor; IEA electronic annotation

Genes annotated directly (2):
- PA3233 (hypothetical protein): enables, IEA
- glnD (bifunctional uridylyltransferase/uridylyl-removing protein): enables, IEA; IBA
